Transcription factor: SOX18 (SRY-box transcription factor 18)
Species: Homo sapiens
Database: ChEA3 tissue library, ovary
Content: genes co-expressed with the factor in samples of this tissue

Co-expressed genes (300):
ZBTB46 C1QTNF5 MEGF6 PKD1P5 ANO9 ZBED8 ARVCF COMP TNS2 JAG2 LRRC24 NOTCH4 EXOC3L4 TAC4 DTX2P1 TECPR1 CARD9 MN1 PPP1R12C TIMM29 LPO VEGFB PLA2G7 SNED1 PHLDB1
VWA1 RP11-1023L17.2 FBXO46 RAI1 LASP1NB RBM38 GABRE SETD1B RCN3 FOXO3B BCORL1 SEMA4C FNDC1 IGSF9 NPEPL1 PYCARD ADAMTS7 IFT140 TNK2 ANAPC2 BTNL9 FKBP4P8 HHIPL1 WDR4 ANKMY1
STAB1 NOTCH1 SH3TC1 TNFRSF1A IBA57 ABTB1 DNAJC5 MRPL53 RIMS3 MSLNL CHST1 SIGLEC1 RP11-382N13.6 ZFTRAF1 PRKD2 CACFD1 KLHL26 HYAL2 WDR81 TANGO2 SLC49A3 AGAP3 OBSCN ATP13A1 CCDC12
TBC1D22A ANKRD13D FBLN2 TYMP WASH5P VPS51 ADGRA2 ZDHHC8 CELSR1 AARS2 PRPF40B TUBGCP3 TNFRSF1B SACK1E PGAP6 ADRB3 RASSF1 TRIM17 LEMD2 RP11-20I23.1 TBCD CEP170B FKBP4P2 PHYKPL KCNK10
PARP10 HSPA1B ZC3H4 GNB5 AHDC1 TMEM39B UBA7 ELN TMEM204 SCAMP4 DNHD1 SEPTIN4 RBM14-RBM4 CYBC1 MED16 DGKQ ZNF618 AL138479.3 GAS1 SPTBN2 EFEMP2 VWF RHBDF1 GGTLC2 MATCAP1
GRIK5 LPAR2 GLIS2 RABEP2 PDGFRB TOM1 DGKA LLGL1 PKD1P1 ELMO3 GTF2IP13 ZNF710 DAB2IP LTBP3 AC245100.1 NOTUM RP5-877J2.1 CRB2 SP2 ZNF775 PCNX3 OGFR SYNE3 RP11-872D17.8 RRP7BP
UCKL1 CIAO3 NLGN3 MFSD6L RP4-614O4.11 TAOK2 PRDM11 GIGYF1 MAPK15 DOCK8-AS1 ADAMTS10 FAM193A HLA-H PPP1R37 MAPK10 METTL13 CSKMT SGSH RP11-1212A22.1 NAB2 EMILIN1 NPHP4 APLNR SPTBN4 TSNARE1
RP11-12A20.7 ABCA2 H4C9 ADAMTS2 GRK2 CSPG4P10 AMDHD2 MRNIP SPATA31A7 PRMT2IP PLXND1 DMPK WDR13 THBD ATG2A BMP8A EPN2 SEPTIN3 EEF2K CORO7 ZNRF3 RNPEPL1 CELSR2 PASK PACS2
INF2 PLVAP AC127070.1 D2HGDH HDAC5 ISLR NOD1 CICP14 RHBDF2 PSTPIP1 TBC1D10C SPOPL SLC27A1 MXRA8 NFIX LZTR1 RAB36 IRGM GMEB2 RP11-823P9.3 MTERF4 FAM20C FAM185A SAXO4 SH3GL1P3
SPG7 TCF7 PALD1 C20orf204 LRRC32 EHMT1 HSPB1 TRIM41 AEBP1 CAMKK2 CD93 NBL1 SH2B1 FBXO2 METTL3 STAG3L3 CNP GAS6 HMCN2 MEF2D RP4-583P15.15 ERF SLC15A3 DACT3 WNT2B
IRAK1BP1 NLRC5 CTC1 MAU2 PIGL SLC38A10 MICALL2 RUNDC3B ZFYVE21 ARHGEF10L NNAT SBNO2 BCAM TEDC1 KDM2B SIPA1 ACP5 IGSF9B RPTOR CASKIN2 FZR1 PTCD1 WNK2 MAPK11 KLF2
PPP1R9B NUMBL HDAC10 RP11-540D14.8 WFS1 TCIRG1 GRAP TMC5 ENGASE PLXNB1 SLC35C1 MOB2 GAL3ST4 RAD9A GAK SLC2A4 SLC22A8 SLC27A3 CDH22 PRICKLE3 RP11-677O4.4 TRMU CACNA1B FOXK1 SHANK3
